ZNF8 (zinc finger protein 8)
Homo sapiens, ChEA3 tissue library, endocrine glands

Content: genes co-expressed with the factor in samples of this tissue

Co-expressed genes (300):
NOL9 CCL15 ZNF268 NR1I3 DDX50P1 SLIRP-OT1 SLC9A4 RPH3A KIAA1210 FBXW12 GSG1 WFDC8 RP11-153I24.5 CLSPN EIF4BP2 NPHS2 HCN1 ADAM3A RP11-465I4.3 RP11-603K19.1 RPL12P7 AC005077.7 C1orf146 RPL31P50 AC005740.3
C12orf43 RPL12P26 QPCTL PLPPR4 RP11-510I6.2 ISLR2 NR2E1 ATP8B5P RP11-805L22.2 FAR2P3 BST1 PRR7 CORO2A CIBAR1P2 NCF4 NPM3 C20orf144 TNNT2 CFAP206 MALRD1 PLAC9 ACSM2B UGT1A1 CFAP299 EIF3EP2
PARP11 HEATR5B ING2 TTLL9 RPP21 CDYL KHDC1 ZC3H12D ACOXL TTLL7 PLA2G4E RPL7P9 MIDEAS BRIP1 AC013262.1 CEP112 PLPPR2 FANCC GALNTL5 TECRP1 NAGK AC136289.1 LRCH3 UBE3D CATSPERB
PDZD7 RHOXF2 SLC8B1 FAM27E3 NALCN LRRIQ1 P2RX5-TAX1BP3 GPATCH11 ANKS3 FAM86DP CDH7 TMEM119 ZNF724 IGHVII-30-43 GPR82 ZNF157 LHX9 FFAR2 THAP9 RP11-646D13.1 RP11-169L17.3 RPL7P23 MARCKSL1P2 SLC68A1 SCIMP
SHOX PCDHGA5 AC007679.1 DFFA RPL10P3 MS4A7 ZNF260 PAEP MICB TMEM169 BCORP1 FAM221A AACS CIART PDSS2 GS1-184P14.2 SPATA32 HELB PLEKHS1 MTBP AJUBA RPL34P31 ZNF37BP PPIAP11 TENT4B
KLF8 RP11-77I22.4 RP5-928E24.4 CFAP74 HAX1 MNS1 MED15P9 CNTLN CREG2 TRIM39 SLC35B4 AARS2 ARFRP1 NTAN1 HNRNPA1P54 FAM227B STOML1 SLC44A5 STPG1 IDO2 CLVS1 RPL12P1 NOA1 KCTD19 RP11-24B13.2
GCSHP5 KLHL6 ZNF880 FOXP2 PARPBP NBEAP1 PINLYP DGKB SLC35F1 SLC60A1 RP11-331G2.6 CSF3R CDKL5 SLC35E3 LRRC57 VWA5B1 RBM48 KLHDC8B SLC35E2A ZNF793 SPECC1L-ADORA2A CD27 ZC3H8 ZBTB8B CYP2B6
LIN28B EXPH5 CYSLTR1 ZNF587 SFXN1 IQANK1 SRGAP3 DNAH17 RP4-569D19.5 TIAM2 HVCN1 IRAK1BP1 HSD17B7 TTC34 RP11-846F4.6 ITGAD FCN1 MPV17L ACBD7 BRD4 BCL11A TJP1 XPNPEP3 GCM1 ZNF876P
SHISA9 GNG7 METTL2A APBA2 TRMT2B LRAT RPL34P27 DRC9 SLC36A3 FAM161A GCSH RNF152 RPP14 ZNF90 RNF121 ATP1B2 WDPCP DOC2A SPN ZNF576 GABPB2 AGMO CASS4 CTC-281F24.3 NME6
CRYBB2P1 GRM6 CCR4 IGFLR1 SRARP C5AR1 RP11-621K7.1 HERC2P8 H2BC26 PAN3 SDHAF4 SHANK2 HERC2P5 CDH18 RGMA MKNK1 LRRC69 RP11-570L14.1 NUP43 PFAS RGS17 CTD-2311M21.2 AC009237.8 ZNF500 FARSB
XKR4 ZNF674 PAQR8 TRIM72 POLR1D BCDIN3D ZNF556 TECR NUBPL ZBTB37 MARVELD3 SERAC1 ZNF253 INPP5E STRN DHODH ZNF383 ALOX12P2 LETM2 SLC4A8 RP11-288E14.2 ZNF26 LZTS2 AL354828.2 MINAR2
SAG DTD2 NABP1 ZFP30 MORN3 ALG11 SLITRK2 ZNF506 PIF1 INSYN1 RP11-333E13.4 KCNAB3 WNT2B HACE1 CMBL RNASEK-C17orf49 GTF2H2 MSH5 MTHFD2P1 SLC24A2 WDR59 ATP5MJ PSPN CPB1 FEM1A
